Right_Ventricle
Homo sapiens, Harmonizome dataset Roadmap Epigenomics Cell and Tissue Gene Expression Profiles

The lower right chamber of the heart that receives deoxygenated blood from the right atrium and pumps it under low pressure into the lungs via the pulmonary artery. (BRENDA Tissue and Enzyme Source Ontology, BTO_0001630)

Set type: cell type or tissue
Association: gene-cell type or tissue associations by differential expression of gene across cell types and tissues
Measurement: gene expression by RNA-seq

High expression (771):
GADD45GIP1, ECI1, TMED1, MZT2A, CDK2AP2, CCNQ, SLX9, CDIN1, LRPAP1, MYL12A, PPP2R3B, MZT2B, OGDH, MYH7B, COX6C, AARSD1, TIMM44, NDUFA13, C6orf136, CIAO2B, UQCR10, ATP5F1D, ANKRD9, YJEFN3, NDUFS5,
MCRIP2, CCDC13, MTFP1, HSPB1, ZNF404, COX5B, TPM1, NOAZFP, NDUFA1, DPY19L2, TNNC1, C19orf18, PLEKHO1, BCAP29, RNF207, NDUFA12, FHL1, NDUFS8, POPDC2, UQCRC1, RAMP1, COX6B1, EGLN3, CRYAB, PRADC1,
NTMT1, LRRC39, F8, MPP3, SH3BGR, DAPK3, RILP, SPAG7, FUNDC2, ADAMTS15, NEBL, MARCHF3, CSDC2, COQ10A, MTCH1, KCNIP2, NDUFB7, NDUFA6, SNU13, EIF3K, HMOX2, MACROD1, CYC1, COX17, CCDC107,
NDUFA11, FPGT-TNNI3K, ACTN2, TMEM223, NDUFAF5, FABP3, KLHL3, TRIM54, PET100, PACSIN3, CORIN, GATD3, GCDH, ITGB1BP2, CORO6, SMYD2, DMPK, SLC2A4, COX5A, SLC4A3, RILPL1, ALKBH7, PDHA1, CHCHD10, NDUFS7,
ATP5F1C, LMCD1, CKMT2, SPATA24, MICOS13, NDRG4, CPTP, MIEF2, HACD1, AURKAIP1, LDB3, NDUFA8, NDUFA9, NRTN, MYLK3, KLHL31, MED9, MTFR1L, ADPRHL1, PRKAR1A, RDH14, MPV17L2, THBS4, PXDNL, SCX,
AHSA1, NDUFB10, COQ3, DBNDD2, NDUFV3, ECSIT, TCAP, PRKACA, KLHDC8B, FITM1, PTGES2, NANOS1, TMEM182, MCAT, MLYCD, AAMDC, MDH1, SLC25A4, NDUFA3, TMEM126A, ACTA1, COQ9, NEXN, FBH1, ATP5MJ,
MROH7, DAPK2, TOGARAM2, LRRC2, ZNF622, TRMU, CCDC12, DGLUCY, MYO18B, ACOT11, CYP2J2, ELOC, UQCC2, C19orf47, OXCT1, NDUFV1, SYPL2, ATP5PD, ATP5IF1, FITM2, COX10, SYNPO2L, EMD, COA8, GLRX2,
NDUFB9, STARD7, RBM20, CMC4, CRIP2, NUDT8, GCOM1, RHOQ, PEBP4, DEXI, BCO2, PPP1R3F, LONP1, NDUFS3, NDUFA5, ATP5MC1, NDUFS6, SDF2L1, ENDOG, CYCS, DHRS7B, GYS1, SCN5A, CHADL, PNMT,
AFAP1L1, USP2, NDUFV2, PAM16, EEF1A2, SLC41A1, SDHA, MYOM1, AVEN, TLL2, PDK2, RRAD, C3orf18, MTCP1, UQCC1, DMAC1, MCUR1, COX4I1, AQP7, PPP2R5A, CRELD1, NDUFB8, HIGD2A, TACO1, ABCF3,
KANK3, LMAN2L, NIPSNAP3B, ASCC2, OBSCN, RAD9B, COX7B, TRPT1, ACO2, TMEM38A, SLC35B1, PTGDS, EXOSC7, AIFM1, MFN2, GPD1L, DNAJA4, COL5A3, FUT5, CPAMD8, PHPT1, FHOD3, PDHX, S100A1, HAPLN2,
KRABD3, AK1, PPP1R3G, FXR2, ADSS1, ENTPD6, LRSAM1, GOT1, CFL2, SPEG, ACADVL, MPRIP, OXCT2, MYOM2, DECR1, TUBA8, CFD, NAA10, PDP1, MSRB2, APOO, COXFA4, CMYA5, GATB, CD36,
NDUFC1, UQCRB, PKD1L1, LMAN1L, NUDT4, RDH5, EMC3, ECHDC3, ABCA9, NDUFB1, DNAJB5, NHERF2, SLC8A1, GPT, PKIG, ADCY5, ZNF684, SLC25A11, UBAC1, SNRNP25, MIGA2, PDE4DIP, LIN7B, NDUFAF3, RNF10,
MLF1, PYGM, CYB5R1, SNTA1, NOL3, ATPAF1, CFAP61, MICOS10, DCUN1D2, GTF3A, TMEM127, PROB1, SLC25A34, PFDN6, FMC1, TIMM21, RGS9BP, LYNX1, MAP3K6, MEMO1, ADHFE1, LIMS2, ITGA7, TBC1D1, LRRFIP2,
SPTB, SUCLG1, MPC1, SLC12A4, GYG1, HADHB, TMEM65, ATP6V1E1, HSF1, LENG1, TSPAN9, COX8A, CPT1B, INPP5A, BRICD5, C15orf61, ATG4D, ATP2A2, B3GALNT1, PINK1, CDC37L1, LIPE, MOCS1, MARK3, METTL22,
PDLIM5, FEM1A, CHST7, GBE1, NDUFAF1, FAM47E, ATP5PO, GALNT16, NOL7, ABLIM1, ECH1, PFKM, CLEC3B, ARHGAP10, IDH2, BZW2, BCAT2, SIRT5, SFXN4, TARS3, TMEM164, CRYBG3, PLIN4, DUSP3, PDAP1,
DNAJB11, AKAP6, PRKAG2, TUBB4B, EIF2B4, PCOLCE2, ST3GAL6, EIF5B, ATP5MC3, BTNL9, IQCJ-SCHIP1, TMEM143, LDHD, MTUS2, STBD1, NDUFS2, FH, ATP6V1D, LAMA2, UQCRQ, PLEKHF1, PTPDC1, LTC4S, SOX18, SH3BP5L,
ADCY6, NDUFS4, CS, DGKG, DMD, PTCD1, ENO3, HTRA3, NEURL1B, MRPL12, PLIN1, C1QTNF1, TSSC4, COXFA4L2, EMC6, NDUFB6, SLC25A12, COX7C, ABCA10, PTDSS1, GRPEL1, FLOT1, CDK18, GBA2, MAF1,
NDUFA7, ADCK1, PANK4, PPP1R16A, PALM2AKAP2, DIRAS1, TMEM88, FBXL22, IFT122, NDUFA10, PTP4A3, ZNF771, NDUFB4, SLC45A4, PPP1R12C, PLA2G15, GTPBP6, DYNC2I1, VDAC2, FRMD3, UGP2, KLHL41, PSMC3, STX4, ADAMTSL5,
MYO16, NUBP1, PDCD5, RBPMS2, FAM50B, NOTCH4, NDUFS1, NMNAT1, TACC2, FLYWCH2, ACOT2, STOML1, SCHIP1, NIPSNAP2, ZNF593, EOLA1, FGF18, JMJD6, CLTB, PDGFB, TP53I13, FSTL3, CAND2, MTIF3, RWDD1,
YBX3, ATP5MF, TMX4, FAM3A, CAMK2B, MRAS, SLC49A3, ATP5MF-PTCD1, MTX2, ZDHHC11, DRC9, NOS3, HSPBP1, LSM1, NEK7, MMRN2, TIMMDC1, IDH3A, CAVIN4, TRIP10, EIF2B3, NR1H2, ATP5MG, PIN1, ACOT13,
C19orf53, AIFM2, TMOD1, CISD1, DOHH, PMF1, NDUFA2, WBP4, MEF2A, CNN1, ETFDH, PALLD, CRYM, TNFRSF12A, TUSC2, ZNF438, CAPS2, MTERF2, CRADD, TMEM242, CCDC124, ZBTB47, CILP, LRRC47, MAST2,
FADS3, ASIC3, TMEM203, PKP2, RALY, ETFB, NUDT16, PAM, AS3MT, CYP26B1, COMTD1, HIKESHI, PDHB, USP13, COQ8A, NDUFAF4, ACACB, GSTO1, ZNF787, FXYD1, HYPK, ALPK3, DNAJB2, ZNF672, RNF150,
BBS5, UBR3, PTGR2, MPC2, MALSU1, HAGHL, FAM131A, KCNJ11, GMPR, NTPCR, ATP5MK, TRAPPC5, UQCR11, MTERF3, MGST3, FILIP1, ANK1, FHL2, ESRRA, LMO7, SLC26A10P, POGLUT1, HYAL1, MUS81, PTPRB,
COA6, HSPB6, TOMM40L, SHROOM4, CHMP4B, PPP1R13B, TMUB1, CRLF1, HYAL2, SLC12A7, FAM209A, ID1, MAMDC4, DCXR, HEYL, MAPKAPK2, WDR13, BEAN1, SPMIP6, FAM174A, SETD3, UQCC5, ATP5ME, RNF122, MICU2,
FASTKD1, MCRS1, ENG, HAGH, RASD1, ZNF768, CDC34, TSFM, SDHB, AUH, NFKBIB, CLGN, VWF, PGP, NANS, TNXB, NDUFB2, GAB3, SLC39A3, ACOT9, DNAJC7, HACL2, CASZ1, LARGE1, ZNF106,
BCS1L, SSNA1, BLOC1S1, SNRNP35, MIB2, LCAT, RASL10A, PPM1K, FAM167B, NUDT22, TUFM, DNAJB4, RHOBTB2, GPAT3, UBTD1, SEBOX, ATP5F1B, MAPKAPK3, H2BC21, UCN, SORBS1, SEC31B, COPS5, VTN, MOCS2,
MMP23B, PLCL1, SCN1B, ACYP2, RAB21, ADI1, VDAC1, DBT, PTRH1, SNF8, MAP2K3, NAT9, EMILIN2, SERTAD3, MCEE, NENF, CHCHD2, PEX26, DMAC2, MTRES1, CBY1, HEY2, POLR2J, EXOC3L1, ZNF781,
SERTAD1, MAP1LC3B2, GOLGA6L9, ABCC9, NDUFB11, CTIF, NUDT7, BABAM2, DPCD, RNF208, BAG3, PGM5, FKBP2, SUCLA2, EXOG, HSD17B10, PIK3R3, SLMAP, BDH1, RSAD1, EMC7, ABHD17A, ADAMTS4, BCKDHA, IMMT,
PRKN, SYNPO, ELOB, TRIM69, SH3RF2, TIMM17B, FOXRED1, SLC22A5, COPS8, ACOT1, TRAPPC2B, CASKIN2, MAFK, PDE4C, SAP30BP, GRAMD4, AOPEP, WNT11, TMEM160, RRP12, SLCO3A1, NDUFB5, TGM2, GAS2L1, USP31,
GALNT18, HSFX1, HINT2, TIMM29, RHEB, TIMM50, ATP5PF, DLAT, MCF2L, RAPGEF3, MSH4, BORCS6, SLC30A3, FAM162A, SLC25A41, PPP1R42, ACAT1, SIRT4, ZNF155, RAB9B, UQCRH, NHLRC2, GFOD1, RETREG1, ROGDI,
CFAP58, AFG3L2, TRAPPC12, UQCRFS1, PMPCA, MYO18A, SPHAR, TMEM186, CMC2, LYPLAL1, EPM2A, BSG, CNPPD1, NINJ2, NDUFAB1, SLC19A2, CHPT1, HDHD5, UBE2M, ECI2, OBSL1

Low expression (575):
RTKN2, AK8, TCF20, TEX9, ARHGAP11B, RHNO1, BRCA2, REL, CILK1, SMARCC1, AGO1, DQX1, PAK1, EIF2AK2, SYNRG, HSD17B6, APAF1, RIMBP3C, DDI2, MREG, ADAR, DDX25, KDM4A, SMPDL3B, PRSS12,
NCBP3, SLC9A7, NEK6, ZNF74, NEURL1, XYLB, AP1S3, SIMC1, SLC12A8, CELF5, PFKFB4, CDK12, TAS2R4, RAP2B, TMED8, ZBTB24, HPS4, C9orf152, DCDC2, TAFA2, FAM86B2, TRAF4, RBBP5, SMCR8, FBXL16,
SPAG5, ATXN7, VWA5A, TNKS2, EML4, SAXO5, PBX4, ZNF609, RAD54L2, N4BP1, USP43, TGFBRAP1, SERINC5, C9orf163, FBXL4, LIN7C, SIPA1L1, CFAP97, NOXRED1, CEP78, CHRM4, AMMECR1, CLDN4, BRWD3, CTCF,
TET3, TMEM238, KCNQ5, RBM14-RBM4, XRCC2, C12orf75, H4C3, CAMK4, ZNF852, SPC25, RASGRF1, MYB, CDH1, ETNK1, H2BC7, PRR19, SLX4IP, ZKSCAN1, TULP4, PHC3, USP36, MTF1, NSD3, MED28, TPM3,
RBM4, TOP6BL, RFX5, ERCC6L, BTBD7, HMGXB4, LPAR2, GLDC, HLCS, CAPRIN1, SFT2D2, SRSF9, TP73, PRKCQ, INCENP, POGK, PBRM1, SLC5A3, CPSF6, GID8, ZBED6, YTHDF2, FANCG, AKAP10, PCSK1N,
PABPC1, RBMX, RIMBP3, NUAK2, KDM5A, XKR9, MARCHF6, RIMS3, INAVA, TRA2B, GTF2H3, RAB27B, UBXN7, KIF2A, CPNE1, EML6, FBXO41, CMTM1, ZDHHC20, CHAMP1, SLC24A1, NXT2, RRP1B, PRDM10, CCDC15,
DNAH14, SESN3, BCL2L11, KDM3B, STK4, TTC39B, ATP8A2, SNX30, SRPK1, ARHGAP11A, ARF3, PALS2, CYB5R5, ETV3L, OVOL2, NEFH, ESCO2, FAM117B, PLEKHM3, KCNN1, H3C14, WHRN, SLC27A2, EXOC4, TESMIN,
PRPS2, L3MBTL3, SACK1E, RFWD3, DIP2B, TAOK1, KAT6A, CRYBG2, FOXP3, UMPS, STAU1, RC3H1, CSNK1G1, SLBP, PUM1, LIN54, TRIM46, CPNE7, ZNF124, LCOR, NOB1, CELSR3, BRD2, NFYA, MAD2L1,
SNX5, GCNT4, INTS14, RRH, SKP2, HPS3, CCDC6, RASEF, PBK, GNAQ, TYMS, SRD5A1, ATXN7L1, CAND1, RTL10, KMT2A, ARHGAP8, FHAD1, BAZ2A, ELAPOR1, MAN2A1, RABL2B, SLC23A2, RIBC2, ZWINT,
PECR, ARHGEF18, PRR5-ARHGAP8, TRIM59, DIAPH3, PWP1, LIPH, PHLPP2, MUC12, ECD, SETDB1, DEPDC1B, SMAD2, RFX7, ADAT1, MINAR1, HELLS, CXorf38, PASK, METTL8, LIG1, SORD, PRKCA, GNAT2, ZNF425,
ZBTB21, KIF11, ZNF185, RAB8A, SPIN4, KCTD16, AGBL5, IDI1, ZBTB33, CHEK1, TRIM44, HACD3, FSD1, BRIP1, DCAF17, CCDC138, EIF4B, GSTO2, PIAS1, MIS18BP1, FRS2, INSIG1, ZNF490, HHIPL2, NCCRP1,
TAF1L, FAM107B, MAP4K5, TICRR, TGS1, KIF23, ZNF557, NBPF3, IPMK, CHRNB2, FOXN2, TMEM268, RPRD2, ANKRD31, DDX6, SLC71A3P, CTDSP2, PTP4A1, ACBD7, KIF18A, MED14, GLOD4, G3BP1, PCLAF, EEF1AKMT3,
PKIB, MAPK15, ARL6IP1, ZNF652, CNIH2, SGPL1, KYAT3, APBA2, KDM6A, HOOK3, AVL9, PCNX2, CGN, PAQR7, ZNF207, GOSR1, TAF2, TSACC, TMEM68, SLCO4C1, SEPTIN3, ACAP2, LASP1, PABPC1L, CDH3,
PMAIP1, ASXL2, AGMAT, CNGA4, DYNLT2B, KIF15, NR1D2, CDC25C, METTL27, PALB2, SLC12A5, BACH1, TFAP4, CDT1, AHCYL2, RAB3B, MED13, C2orf42, EIF2AK1, ADGRF3, SS18, TIMM10B, NCOA5, DDX42, EBPL,
CKAP2, NEK2, ANKIB1, DBF4, KNDC1, DCK, PGD, KNL1, RFFL, GPR75, BIRC5, SEC23B, MTFR2, LHPP, SP1, TMC5, H3C13, POLH, DIPK2A, ZFP90, PPP1R10, TCF12, SMARCAL1, SLC67A2, SEMA4G,
BAG4, TSGA10, NUP153, CCNB2, ARHGAP19, CEMIP, CDC42SE2, ZNF561, TMBIM6, TEKT2, PHEX, CENPW, RUMY4, PUM2, ERCC6L2, TRAF3, SHANK2, HYCC2, CDKL2, HIPK1, GINS1, CNOT6, CDCA8, PLAGL2, KDM5B,
MSH5, TXLNG, CASP6, ZC3HAV1, MSH5-SAPCD1, STX1B, ZNF384, CRACD, EAF1, SCAI, SGO1, NUSAP1, AQR, SLC2A14, RAD51, MORN1, H3C10, XRN2, BPTF, RALGPS2, PANX2, HIVEP1, INVS, ZNF281, RFC1,
BUB1, HELB, PUS7L, ASPHD1, ROPN1L, GLB1L, RAD18, FNIP1, TMPPE, VRK1, ZNF597, PDP2, H3C15, HMGCR, IL4I1, SLC35G1, CCSAP, CIT, TCP11L1, ETV6, ANLN, CAD, FBXO5, TMEM123, CENPF,
NUP98, AFF2, ABHD17B, TROAP, SEC24A, RBM12, FOXM1, FANCD2, MYBL2, MOSPD2, HELZ, ZSCAN25, MBLAC2, PRRC2C, ZNF280B, MARVELD3, TBX19, EXO1, ZNF714, C19orf48P, SPIN3, FOXJ3, KRTCAP3, CCDC171, TBC1D5,
BRD3, PABPC3, METTL9, ARHGAP32, UHRF1, CEMIP2, PIGM, GNB1, SDC1, DHRS2, BAZ1B, RBBP9, MED13L, YEATS4, TM7SF3, SACK1H, ESPL1, HMGN1, ATF7IP, GNA13, PRR11, ARL6IP6, CSNK1G3, MYCL, CCDC120,
GPD2, CMTR2, SLC11A2, SLC9A2, THRAP3, C1QTNF3, TOP1MT, MGAM, RASA1, LRBA, MED1, MCM6, NONO, TCEANC2, KIF6, DDB2, STIL, TP53, XPC, TKFC, FUBP3, TYMSOS, C3orf38, FAM86B1, CABYR,
NFXL1, AKR7A3, SOCS7, CHD1L, GTF3C4, GMCL1, SENP1, GTF3C2, TAF1A, RETREG3, IFT52, XPO6, TCF7, KIFC1, CENPE, CCDC150, CCNE2, ZBTB39, GNAI3, SNRNP40, PIGL, ZNF236, CHAF1B, UBE2C, WNK4,
PHF8, ADGRV1, MYRF, BAIAP2L2, MELK, GSTCD, DNAH10, BUB3, SLC35E2A, EFCAB5, SLC25A25, GEMIN4, RRM2, MTMR12, GDAP1, FBXO15, BUB1B, UTP18, RACK1, CDC20, ZNF484, SUPT16H, ASPHD2, AFF4, USF3
